Cell type: Astrocytes, Cortices
Species: Mus musculus
Database: singleCellBase
Papers: Dissecting Cell-Type Composition and Activity-Dependent Transcriptional State in Mammalian Brains by Massively Parallel Single-Nucleus RNA-Seq
Tissue: Cortices

Markers, PMID 29220646 (1):
Gja1
